Organism: Candidozyma auris
Source: Gene Ontology annotations
Aspect: biological process
Evidence codes: IEA electronic annotation

Genes annotated directly (1):
- CJI97_004219: acts upstream of or within, IEA

GO term: D-amino acid catabolic process
The chemical reactions and pathways resulting in the breakdown of D-amino acids, the D-enantiomers of amino acids.
Identifier: GO:0019478
Synonyms: D-amino acid breakdown; D-amino acid catabolism; D-amino acid degradation
Parent terms: is a amino acid catabolic process; is a non-proteinogenic amino acid catabolic process
